microRNA set: NONMMUG012540
Species: Mus musculus
Database: miEAA, NPInter precursor

microRNAs (2):
mmu-mir-23b mmu-mir-23a
